# epidermal cell differentiation

Organism: Homo sapiens
Source: Gene Ontology annotations
Aspect: biological process
Evidence codes: IBA biological aspect of ancestor; IDA direct assay; IEA electronic annotation; ISS sequence or structural similarity

The process in which a relatively unspecialized cell acquires specialized features of an epidermal cell, any of the cells making up the epidermis.

Genes annotated directly (8):
- OVOL1 (ovo like transcriptional repressor 1): involved in, IBA
- HDAC1 (histone deacetylase 1): involved in, ISS; IEA
- HDAC2 (histone deacetylase 2): involved in, ISS PMID:21093383
- OVOL3 (ovo like zinc finger 3): involved in, IBA
- SPINK5 (serine peptidase inhibitor Kazal type 5): involved in, IDA PMID:12915442
- GLI1 (GLI family zinc finger 1): involved in, IDA PMID:12165851
- OVOL2 (ovo like zinc finger 2): involved in, IBA; IEA
- GLI2 (GLI family zinc finger 2): involved in, IDA PMID:12165851

Further genes annotated to more specific terms (121):
- WNT16 (Wnt family member 16)
- SPRR3 (small proline rich protein 3)
- ASAH1 (N-acylsphingosine amidohydrolase 1)
- KRT83 (keratin 83)
- IFT27 (intraflagellar transport 27)
- SOD1 (superoxide dismutase 1)
- EVPL (envoplakin)
- SPRR2F (small proline rich protein 2F)
- TMEM132E (transmembrane protein 132E)
- KRT5 (keratin 5)
- SFN (stratifin)
- SPRR2E (small proline rich protein 2E)
- SPRR1A (small proline rich protein 1A)
- DSP (desmoplakin)
- KCNQ1 (potassium voltage-gated channel subfamily Q member 1)
- KRTAP6-1 (keratin associated protein 6-1)
- KRT4 (keratin 4)
- KRT78 (keratin 78)
- CASP14 (caspase 14)
- TGM3 (transglutaminase 3)
- ACER1 (alkaline ceramidase 1)
- WHRN (whirlin)
- KRT7 (keratin 7)
- KRT74 (keratin 74)
- MYO6 (myosin VI)
- S100A7 (S100 calcium binding protein A7)
- KRT86 (keratin 86)
- KRT73 (keratin 73)
- SPRR2G (small proline rich protein 2G)
- KRT80 (keratin 80)
- LIPK (lipase family member K)
- MED1 (mediator complex subunit 1)
- ANXA1 (annexin A1)
- KRT81 (keratin 81)
- SCEL (sciellin)
- KLK5 (kallikrein related peptidase 5)
- CLRN2 (clarin 2)
- KRT72 (keratin 72)
- LRTOMT (leucine rich transmembrane and O-methyltransferase domain containing)
- SLC4A7 (solute carrier family 4 member 7)
- ABCA12 (ATP binding cassette subfamily A member 12)
- LORICRIN (loricrin cornified envelope precursor protein)
- PLEC (plectin)
- TXNIP (thioredoxin interacting protein)
- FOXN1 (forkhead box N1)
- KRT82 (keratin 82)
- DLX3 (distal-less homeobox 3)
- KRT2 (keratin 2)
- TPRN (taperin)
- KRT79 (keratin 79)
- MAFB (MAF bZIP transcription factor B)
- USH1C (USH1 protein network component harmonin)
- GRHL2 (grainyhead like transcription factor 2)
- IFT22 (intraflagellar transport 22)
- CDSN (corneodesmosin)
- KRT1 (keratin 1)
- CTNNB1 (catenin beta 1)
- ST14 (ST14 transmembrane serine protease matriptase)
- OPN3 (opsin 3)
- PLS1 (plastin 1)
- JAG1 (jagged canonical Notch ligand 1)
- POU2F3 (POU class 2 homeobox 3)
- KRT14 (keratin 14)
- EPHA2 (EPH receptor A2)
- NFKBIZ (NFKB inhibitor zeta)
- KRT10 (keratin 10)
- REST (RE1 silencing transcription factor)
- BCR (BCR activator of RhoGEF and GTPase)
- CSTA (cystatin A)
- LIPM (lipase family member M)
- ERCC3 (ERCC excision repair 3, TFIIH core complex helicase subunit)
- SPRR1B (small proline rich protein 1B)
- SLC44A4 (solute carrier family 44 member 4)
- KRT6B (keratin 6B)
- CASP3 (caspase 3)
- RHBDF2 (rhomboid 5 homolog 2)
- IL17A (interleukin 17A)
- TGM1 (transglutaminase 1)
- UGCG (UDP-glucose ceramide glucosyltransferase)
- PIP5K1A (phosphatidylinositol-4-phosphate 5-kinase type 1 alpha)
- KRT71 (keratin 71)
- KRT16 (keratin 16)
- KDF1 (keratinocyte differentiation factor 1)
- FLG (filaggrin)
- KRT75 (keratin 75)
- CLIC4 (CLIC family member 4)
- GATA6 (GATA binding protein 6)
- ANKRD24 (ankyrin repeat domain 24)
- STRC (stereocilin)
- KRT6C (keratin 6C)
- KRT84 (keratin 84)
- GRXCR1 (glutaredoxin and cysteine rich domain containing 1)
- USH2A (usherin)
- KRT76 (keratin 76)
- PI3 (peptidase inhibitor 3)
- SLC39A2 (solute carrier family 39 member 2)
- JAG2 (jagged canonical Notch ligand 2)
- AKR1C3 (aldo-keto reductase family 1 member C3)
- ADAM9 (ADAM metallopeptidase domain 9)
- PITX2 (paired like homeodomain 2)
- KRT6A (keratin 6A)
- LIPN (lipase family member N)
- FOXI3 (forkhead box I3)
- SPRR2B (small proline rich protein 2B)
- PDZD7 (PDZ domain containing 7)
- HES1 (hes family bHLH transcription factor 1)
- IVL (involucrin)
- ERCC2 (ERCC excision repair 2, TFIIH core complex helicase subunit)
- KRTAP6-3 (keratin associated protein 6-3)
- KRTAP6-2 (keratin associated protein 6-2)
- KRT85 (keratin 85)
- EREG (epiregulin)
- PPP3CA (protein phosphatase 3 catalytic subunit alpha)
- CERS3 (ceramide synthase 3)
- MYO3B (myosin IIIB)
- EXPH5 (exophilin 5)
- KRT77 (keratin 77)
- WNT5A (Wnt family member 5A)
- KRT3 (keratin 3)
- CDH3 (cadherin 3)
- PAFAH1B1 (platelet activating factor acetylhydrolase 1b regulatory subunit 1)

Identifier: GO:0009913
Parent terms: is a epithelial cell differentiation; part of epidermis development
Child terms with annotated genes: sebaceous gland cell differentiation (1); epidermal cell fate specification (1); keratinocyte differentiation (91); hair cell differentiation (29)
